# HP_ABNORMAL_POSTERIOR_SEGMENT_IMAGING

Organism: Homo sapiens
Source: MSigDB 2026.2.Hs, Human Phenotype Ontology

Abnormal posterior segment imaging

Members (154):
ABCA4, AGBL5, AHI1, AHR, AIRE, ALDH3A2, APOC2, APOE, ARHGEF18, ARL2BP, ARL3, ARL6, ARSG, ATF6, BBS1, BBS2, BEST1, CA4, CC2D2A, CCDC28B, CDHR1, CERKL, CFAP20, CFAP418, CFH,
CFI, CHM, CLCC1, CLEC3B, CLN3, CLRN1, CNGA1, CNGA3, CNGB1, CNGB3, COL2A1, COQ8B, CRB1, CRX, CWC27, CYP4V2, DHDDS, DHX38, EFEMP1, ELOVL4, EYS, FAM161A, FDXR, FOXC1, FSCN2,
FSD1L, G6PC1, GNAT2, GPIHBP1, GUCA1A, GUCA1B, GUCY2D, HGSNAT, HKDC1, HLA-A, IDH3A, IDH3B, IDH3G, IFT140, IFT172, IFT43, IFT88, IMPDH1, IMPG1, IMPG2, KIAA1549, KIF3B, KIZ, KLHL7, LAMA1,
LPL, LRAT, MAK, MERTK, MFSD8, NEK2, NR2E3, NRL, OFD1, OPN1LW, OPN1MW, PAX6, PCARE, PCYT1A, PDE6A, PDE6B, PDE6C, PDE6G, PDE6H, PMM2, POMGNT1, PRCD, PROM1, PRPF3, PRPF31,
PRPF4, PRPF6, PRPF8, PRPH2, RAX2, RBP3, RDH12, RDH8, REEP6, RGR, RHO, RIMS2, RLBP1, RNU4-2, RNU6-1, RNU6-2, RNU6-8, RNU6-9, ROM1, RP1, RP1L1, RP2, RP9, RPE65, RPGR,
RPGRIP1, RS1, SAG, SAMD7, SAXO6, SCAPER, SELENOI, SEMA4A, SLC24A5, SLC37A4, SLC6A6, SLC7A14, SNRNP200, SPATA7, TBC1D32, TIMP3, TLCD3B, TMEM216, TOPORS, TRIM44, TRNT1, TTC8, TTLL5, TUB, TULP1,
UBAP1L, USH2A, ZNF408, ZNF513

Exact source: HP:0030601
